Organism: Mus musculus
Source: Alliance of Genome Resources curated wild-type expression (part 1 of 2)
Aspect: anatomical structure

Genes expressed here (700):
- Irs4: (TS19, RNA in situ) PMID:20436479
- Bmp4: (TS19, RNA in situ) PMID:20436479
- Acot1: (TS23, RNA in situ) PMID:21267068
- Tfdp2: (TS23, RNA in situ) PMID:21267068
- Acadl: (TS23, RNA in situ) PMID:21267068
- Cacnb2: (TS23, RNA in situ) PMID:21267068
- Mir124-2hg: (TS19, RNA in situ) PMID:20436479
- Adcyap1r1: (TS23, RNA in situ) PMID:21267068; (TS22, RNA in situ) PMID:9689127
- Pcp4: (TS17, RNA in situ) PMID:12609609
- Heg1 (heart development protein with EGF-like domains 1): (TS23, RNA in situ) PMID:21267068
- Sack1d: (TS23, RNA in situ) PMID:21267068
- Sox8: (TS23, RNA in situ) PMID:21267068
- Nuak2: (TS23, RNA in situ) PMID:21267068
- Aatf: (TS23, RNA in situ) PMID:21267068
- Agfg2: (TS23, RNA in situ) PMID:21267068
- Robo3: (TS19, RNA in situ) PMID:20436479
- Zic3: (TS23, RNA in situ) PMID:21267068; (TS19, RNA in situ) PMID:20436479
- Nhlh2: (TS19, RNA in situ) PMID:20436479
- Id3: (TS19, RNA in situ) PMID:8989524
- Nr2e1: (TS23, RNA in situ) PMID:21267068
- Slc14a1: (TS23, RNA in situ) PMID:21267068
- Col2a1: (TS23, RNA in situ) PMID:21267068
- Neurog3: (TS23, RNA in situ) PMID:21267068
- Arx: (TS17, RNA in situ) PMID:15682394; (TS19, RNA in situ) PMID:15682394; 1 more
- Ckb: (TS23, RNA in situ) PMID:21267068
- Ascl1: (TS19, RNA in situ) PMID:8217843
- Tgif2: (TS23, RNA in situ) PMID:21267068
- Nme7: (TS23, RNA in situ) PMID:21267068
- Gad2: (TS19, RNA in situ) PMID:20436479
- Prex2: (TS23, RNA in situ) PMID:21267068
- Ebf3: (TS19, RNA in situ) PMID:20436479
- Sall1 (spalt like transcription factor 1): (TS23, RNA in situ) PMID:21267068
- Bptf: (TS23, RNA in situ) PMID:21267068
- Gsc (goosecoid homeobox): (TS19, RNA in situ) PMID:20436479
- Tnfrsf19 (tumor necrosis factor receptor superfamily, member 19): (TS19, RNA in situ) PMID:12763585; (TS21, RNA in situ) PMID:12763585
- Nckap5: (TS23, RNA in situ) PMID:21267068
- Abca1: (TS23, RNA in situ) PMID:21267068
- H1f5 (H1.5 linker histone, cluster member): (TS23, RNA in situ) PMID:21267068
- Ckap2: (TS23, RNA in situ) PMID:21267068
- Tead2: (TS23, RNA in situ) PMID:21267068
- Six3os1: (TS23, RNA in situ) PMID:21267068
- Asf1b: (TS23, RNA in situ) PMID:21267068
- Aldoc (aldolase C, fructose-bisphosphate): (TS23, RNA in situ) PMID:21267068
- Pds5a: (TS23, RNA in situ) PMID:21267068
- Spry2 (sprouty RTK signaling antagonist 2): (TS19, RNA in situ) PMID:20436479
- Mir9-3hg: (TS23, RNA in situ) PMID:21267068
- Litaf: (TS23, RNA in situ) PMID:21267068
- Tbx19: (TS19, RNA in situ) PMID:20436479
- Gad1: (TS19, RNA in situ) PMID:20436479
- Id4: (TS19, RNA in situ) PMID:20436479
- Ctso (cathepsin O): (TS23, RNA in situ) PMID:21267068
- Lsamp: (TS19, RNA in situ) PMID:20436479
- Tbx2: (TS19, RNA in situ) PMID:20436479
- Isg20l2: (TS23, RNA in situ) PMID:21267068
- Pla2g7: (TS23, RNA in situ) PMID:21267068
- Vim: (TS19, RNA in situ) PMID:20436479
- Jam3 (junction adhesion molecule 3): (TS23, RNA in situ) PMID:21267068
- Hnrnph3: (TS23, RNA in situ) PMID:21267068
- H2ac25: (TS19, RNA in situ) PMID:20436479
- Actl6a: (TS23, RNA in situ) PMID:21267068
- Pacrg: (TS23, RNA in situ) PMID:21267068
- Ak3: (TS23, RNA in situ) PMID:21267068
- Gdf10: (TS19, RNA in situ) PMID:20436479; (TS23, RNA in situ) PMID:21267068
- Cdca3: (TS23, RNA in situ) PMID:21267068
- Lhx1: (TS19, RNA in situ) PMID:20436479
- Mesd: (TS23, RNA in situ) PMID:21267068
- Gpc1: (TS23, RNA in situ) PMID:21267068
- Gtf3c2: (TS23, RNA in situ) PMID:21267068
- Tle2: (TS23, RNA in situ) PMID:21267068
- Vps37b: (TS23, RNA in situ) PMID:21267068
- Pomc: (TS19, RNA in situ) PMID:20436479
- Tal2: (TS23, RNA in situ) PMID:21267068
- Metrn: (TS23, RNA in situ) PMID:21267068
- Gnai2: (TS23, RNA in situ) PMID:21267068
- Tox3: (TS23, RNA in situ) PMID:21267068
- Hey2: (TS23, RNA in situ) PMID:21267068
- Tspan11: (TS23, RNA in situ) PMID:21267068
- Axin2: (TS23, RNA in situ) PMID:21267068
- Focad: (TS23, RNA in situ) PMID:21267068
- Specc1: (TS23, RNA in situ) PMID:21267068
- Coq8b: (TS23, RNA in situ) PMID:21267068
- Hus1: (TS23, RNA in situ) PMID:21267068
- Npc2: (TS23, RNA in situ) PMID:21267068
- Thbs1: (TS19, RNA in situ) PMID:20436479
- Dctpp1: (TS23, RNA in situ) PMID:21267068
- Lmo3: (TS19, RNA in situ) PMID:20436479
- Irx1: (TS23, RNA in situ) PMID:21267068
- Dcx: (TS19, RNA in situ) PMID:20436479
- Wnt3a: (TS19, RNA in situ) PMID:20436479
- Mageh1: (TS19, RNA in situ) PMID:20436479
- Pawr: (TS23, RNA in situ) PMID:21267068
- Nkx6-2 (NK6 homeobox 2): (TS19, RNA in situ) PMID:20436479
- Slc5a3: (TS23, RNA in situ) PMID:21267068
- Slc27a1: (TS23, RNA in situ) PMID:21267068
- Btg2: (TS16, RNA in situ) PMID:10200315; (TS16, immunohistochemistry) PMID:10200315
- Aldh6a1: (TS23, RNA in situ) PMID:21267068
- F2r (coagulation factor II thrombin receptor): (TS19, RNA in situ) PMID:20436479
- Nedd9: (TS23, RNA in situ) PMID:21267068
- Map3k19: (TS23, RNA in situ) PMID:21267068
- Gli3: (TS23, RNA in situ) PMID:21267068; (TS19, RNA in situ) PMID:20436479
- Rpa1 (replication protein A1): (TS23, RNA in situ) PMID:21267068
- Dclk1: (TS16, immunohistochemistry) PMID:18231966; (TS23, RNA in situ) PMID:21267068
- Add3: (TS23, RNA in situ) PMID:21267068
- Kcnj10: (TS23, RNA in situ) PMID:21267068
- Gli2: (TS23, RNA in situ) PMID:21267068
- Emx2: (TS19, RNA in situ) PMID:20436479
- Plxna3: (TS19, RNA in situ) PMID:20436479
- Smndc1: (TS23, RNA in situ) PMID:21267068
- Aif1l (allograft inflammatory factor 1-like): (TS23, RNA in situ) PMID:21267068
- Glis3 (GLIS family zinc finger 3): (TS23, RNA in situ) PMID:21267068
- Mxd3: (TS23, RNA in situ) PMID:21267068
- Zfp445: (TS19, RNA in situ) PMID:20436479
- Rilpl1: (TS23, RNA in situ) PMID:21267068
- Tnc (tenascin C): (TS23, RNA in situ) PMID:21267068
- Mir9-2: (TS20, RNA in situ) PMID:23134481
- Thrsp: (TS19, RNA in situ) PMID:20436479
- Pdlim4: (TS23, RNA in situ) PMID:21267068
- Scrn1: (TS23, RNA in situ) PMID:21267068
- Magel2: (TS19, RNA in situ) PMID:20436479
- Per2: (TS23, RNA in situ) PMID:21267068
- Igdcc4: (TS23, RNA in situ) PMID:21267068
- Ypel4: (TS19, RNA in situ) PMID:20436479
- Nfkb1: (TS23, RNA in situ) PMID:21267068
- Dlx1: (TS19, RNA in situ) PMID:20436479; (TS18, immunohistochemistry) PMID:10516593; 2 more
- Rrm1: (TS23, RNA in situ) PMID:21267068
- Rpp30: (TS23, RNA in situ) PMID:21267068
- Pgpep1 (pyroglutamyl-peptidase I): (TS23, RNA in situ) PMID:21267068
- Mthfd1: (TS23, RNA in situ) PMID:21267068
- Nap1l5: (TS19, RNA in situ) PMID:20436479
- Cpm: (TS23, RNA in situ) PMID:21267068
- Igdcc3: (TS19, RNA in situ) PMID:9507132; (TS19, RNA in situ) PMID:20436479
- Myo10: (TS23, RNA in situ) PMID:21267068
- Abhd4: (TS23, RNA in situ) PMID:21267068
- Hopx: (TS23, RNA in situ) PMID:21267068
- Rax: (TS19, RNA in situ) PMID:20436479
- Plxnb2 (plexin B2): (TS23, RNA in situ) PMID:21267068
- Exo1: (TS23, RNA in situ) PMID:21267068
- Wnt9a (WNT family member 9A): (TS19, RNA in situ) PMID:20436479
- Klf15: (TS23, RNA in situ) PMID:21267068
- Abtb2 (ankyrin repeat and BTB domain containing 2): (TS23, RNA in situ) PMID:21267068
- Dhcr24 (24-dehydrocholesterol reductase): (TS23, RNA in situ) PMID:21267068
- Spice1: (TS23, RNA in situ) PMID:21267068
- Psmg1: (TS23, RNA in situ) PMID:21267068
- Hadh: (TS23, RNA in situ) PMID:21267068
- Tex30 (testis expressed 30): (TS23, RNA in situ) PMID:21267068
- Wee1: (TS23, RNA in situ) PMID:21267068
- 2310033P09Rik: (TS23, RNA in situ) PMID:21267068
- Tacc1: (TS16, immunohistochemistry) PMID:16496324
- Dppa4: (TS23, RNA in situ) PMID:21267068
- Il1rap: (TS19, RNA in situ) PMID:20436479
- Fem1b: (TS19, RNA in situ) PMID:20436479
- Slit2: (TS19, RNA in situ) PMID:20436479
- Kif23: (TS23, RNA in situ) PMID:21267068
- 1810010H24Rik: (TS23, RNA in situ) PMID:21267068
- Smc2: (TS23, RNA in situ) PMID:21267068
- Aldoart2: (TS23, RNA in situ) PMID:21267068
- Spon1: (TS23, RNA in situ) PMID:21267068
- Aldh1l1: (TS23, RNA in situ) PMID:21267068
- Mir291b (microRNA 291b): (TS23, RNA in situ) PMID:21267068
- Racgap1: (TS23, RNA in situ) PMID:21267068
- Islr2 (immunoglobulin superfamily containing leucine-rich repeat 2): (TS19, RNA in situ) PMID:20436479
- Brca1: (TS23, RNA in situ) PMID:21267068
- Tppp3: (TS23, RNA in situ) PMID:21267068
- Gfra1: (TS19, RNA in situ) PMID:20436479
- Fignl1: (TS23, RNA in situ) PMID:21267068
- Irx5: (TS19, RNA in situ) PMID:20436479
- Fam167a: (TS23, RNA in situ) PMID:21267068
- Tonsl: (TS23, RNA in situ) PMID:21267068
- Adhfe1: (TS23, RNA in situ) PMID:21267068
- Neo1: (TS23, RNA in situ) PMID:21267068
- 4921524J17Rik: (TS19, RNA in situ) PMID:20436479
- Pcdh18: (TS21, RNA in situ) PMID:11716507
- Lap3: (TS23, RNA in situ) PMID:21267068
- Kcne5: (TS23, RNA in situ) PMID:21267068
- Adgrv1: (TS19, RNA in situ) PMID:20436479; (TS23, RNA in situ) PMID:11606593; 1 more
- Pax6: (TS23, RNA in situ) PMID:21267068
- Luzp2: (TS23, RNA in situ) PMID:21267068
- Ncan: (TS19, RNA in situ) PMID:20436479
- Ago1: (TS23, RNA in situ) PMID:21267068
- Pdlim5: (TS23, RNA in situ) PMID:21267068
- Cyp2j9: (TS23, RNA in situ) PMID:21267068
- Rsph1: (TS23, RNA in situ) PMID:21267068
- Myorg: (TS23, RNA in situ) PMID:21267068
- Fermt2 (fermitin family member 2): (TS23, RNA in situ) PMID:21267068
- Igsf1: (TS19, RNA in situ) PMID:20436479
- Birc2: (TS23, RNA in situ) PMID:21267068
- Gadd45g: (TS23, RNA in situ) PMID:21267068
- Fastkd5: (TS23, RNA in situ) PMID:21267068
- Plod1: (TS23, RNA in situ) PMID:21267068
- Dll1: (TS23, RNA in situ) PMID:21267068
- Notch1: (TS23, RNA in situ) PMID:21267068
- Rad51: (TS23, RNA in situ) PMID:21267068
- Pgam2: (TS23, RNA in situ) PMID:21267068
- Dapk2: (TS23, RNA in situ) PMID:21267068
- Cemip2: (TS19, RNA in situ) PMID:20436479
- Socs4: (TS23, RNA in situ) PMID:21267068
- Stx3: (TS23, RNA in situ) PMID:21267068
- Gpc4: (TS23, RNA in situ) PMID:21267068
- Rcn2: (TS23, RNA in situ) PMID:21267068
- Lmcd1: (TS23, RNA in situ) PMID:21267068
- Ssbp2: (TS19, RNA in situ) PMID:20436479
- Psat1 (phosphoserine aminotransferase 1): (TS23, RNA in situ) PMID:21267068
- Slc14a2: (TS23, RNA in situ) PMID:21267068
- Tnfaip8: (TS23, RNA in situ) PMID:21267068
- Gramd1c: (TS23, RNA in situ) PMID:21267068
- Cdkn2c: (TS23, RNA in situ) PMID:21267068
- Tcf19: (TS19, RNA in situ) PMID:20436479
- Lhx1os: (TS19, RNA in situ) PMID:20436479
- Casp6: (TS23, RNA in situ) PMID:21267068
- Gpam: (TS23, RNA in situ) PMID:21267068
- Sox1: (TS23, RNA in situ) PMID:21267068
- Shh: (TS23, RNA in situ) PMID:21267068; (TS18, RNA in situ) PMID:9347917; 1 more
- Crebzf: (TS23, RNA in situ) PMID:21267068
- Pter: (TS23, RNA in situ) PMID:21267068
- Cd9: (TS23, RNA in situ) PMID:21267068
- Smad5 (SMAD family member 5): (TS23, RNA in situ) PMID:21267068
- Fat3: (TS23, RNA in situ) PMID:21267068
- Gsx2 (GS homeobox 2): (TS19, RNA in situ) PMID:20436479; (TS23, RNA in situ) PMID:21267068
- Sorcs2: (TS24, RNA in situ) PMID:11165493
- Cbfa2t2: (TS23, RNA in situ) PMID:21267068
- Wif1: (TS19, RNA in situ) PMID:20436479
- Egfr: (TS23, RNA in situ) PMID:21267068
- Nell2: (TS23, RNA in situ) PMID:21267068
- Brip1: (TS23, RNA in situ) PMID:21267068
- Sox3: (TS21, RNA in situ) PMID:8625802
- Alcam: (TS23, RNA in situ) PMID:21267068
- H2ac19: (TS23, RNA in situ) PMID:21267068
- Atxn7 (ataxin 7): (TS23, RNA in situ) PMID:21267068
- Spc24: (TS23, RNA in situ) PMID:21267068
- Sez6: (TS19, RNA in situ) PMID:20436479
- Helt: (TS23, RNA in situ) PMID:21267068
- Mt3: (TS23, RNA in situ) PMID:21267068
- Dbx2: (TS23, RNA in situ) PMID:21267068
- Echs1: (TS23, RNA in situ) PMID:21267068
- Ltbp1: (TS19, RNA in situ) PMID:20436479
- Gnl3: (TS23, RNA in situ) PMID:21267068
- Sim1: (TS19, RNA in situ) PMID:20436479
- Ntrk1: (TS19, RNA in situ) PMID:20436479
- Shroom3: (TS23, RNA in situ) PMID:21267068
- Sytl4: (TS23, RNA in situ) PMID:21267068
- Epha5: (TS19, RNA in situ) PMID:20436479
- Akna: (TS23, RNA in situ) PMID:21267068
- Cchcr1: (TS23, RNA in situ) PMID:21267068
- Paqr7: (TS23, RNA in situ) PMID:21267068
- Qki: (TS23, RNA in situ) PMID:21267068
- Ypel2: (TS19, RNA in situ) PMID:20436479
- Daam2 (dishevelled associated activator of morphogenesis 2): (TS23, RNA in situ) PMID:21267068
- Reep3: (TS23, RNA in situ) PMID:21267068
- Mdc1: (TS23, RNA in situ) PMID:21267068
- Mib1: (TS23, RNA in situ) PMID:21267068
- Slc35g2 (solute carrier family 35, member G2): (TS23, RNA in situ) PMID:21267068
- Ccnd2 (cyclin D2): (TS19, RNA in situ) PMID:20436479
- Scd3: (TS23, RNA in situ) PMID:21267068
- Ezr: (TS23, RNA in situ) PMID:21267068
- Ntn1: (TS23, RNA in situ) PMID:21267068
- Trip6: (TS19, RNA in situ) PMID:20436479
- Ext1: (TS23, RNA in situ) PMID:21267068
- Mgst1: (TS23, RNA in situ) PMID:21267068
- Hes1 (hes family bHLH transcription factor 1): (TS20, immunohistochemistry) PMID:23134481; (TS23, RNA in situ) PMID:21267068; 1 more
- Fibcd1: (TS23, RNA in situ) PMID:21267068
- Asf1a: (TS23, RNA in situ) PMID:21267068
- Chaf1b: (TS23, RNA in situ) PMID:21267068
- Suclg2: (TS23, RNA in situ) PMID:21267068
- Clybl (citrate lyase beta like): (TS23, RNA in situ) PMID:21267068
- Lipg (lipase G, endothelial type): (TS23, RNA in situ) PMID:21267068
- P2rx4: (TS23, RNA in situ) PMID:21267068
- Robo1: (TS19, RNA in situ) PMID:20436479
- Npas3: (TS23, RNA in situ) PMID:21267068
- Timp4 (tissue inhibitor of metalloproteinase 4): (TS23, RNA in situ) PMID:21267068
- Igsf8: (TS23, RNA in situ) PMID:21267068
- Naaa: (TS23, RNA in situ) PMID:21267068
- Kif2c (kinesin family member 2C): (TS23, RNA in situ) PMID:21267068
- Fgfrl1: (TS23, RNA in situ) PMID:21267068
- Fzd3: (TS19, RNA in situ) PMID:20436479
- Paics: (TS23, RNA in situ) PMID:21267068
- Acox1: (TS23, RNA in situ) PMID:21267068
- Lss: (TS23, RNA in situ) PMID:21267068
- Cxcr4: (TS23, RNA in situ) PMID:21267068
- Hmga2: (TS23, RNA in situ) PMID:21267068
- Cntfr: (TS19, RNA in situ) PMID:20436479
- Asrgl1: (TS23, RNA in situ) PMID:21267068
- Wnt7a (WNT family member 7A): (TS19, RNA in situ) PMID:20436479
- Fzd9: (TS23, RNA in situ) PMID:21267068
- Nr1d1: (TS19, RNA in situ) PMID:20436479
- Sox11: (TS19, RNA in situ) PMID:20436479
- 2810459M11Rik: (TS23, RNA in situ) PMID:21267068
- Jag1: (TS23, RNA in situ) PMID:21267068
- Ttyh2: (TS23, RNA in situ) PMID:21267068
- Dlk1: (TS19, RNA in situ) PMID:20436479
- Ctbs (chitobiase): (TS23, RNA in situ) PMID:21267068
- Pbxip1: (TS23, RNA in situ) PMID:21267068
- Prox1: (TS19, RNA in situ) PMID:20436479; (TS23, RNA in situ) PMID:21267068
- Itgav (integrin alpha V): (TS23, RNA in situ) PMID:21267068
- Kif21a (kinesin family member 21A): (TS23, RNA in situ) PMID:21267068
- Efnb1: (TS23, RNA in situ) PMID:21267068; (TS19, RNA in situ) PMID:20436479
- Mtmr10: (TS23, RNA in situ) PMID:21267068
- G2e3: (TS19, RNA in situ) PMID:20436479
- Mmd2: (TS23, RNA in situ) PMID:21267068
- Nbl1 (NBL1, DAN family BMP antagonist): (TS23, RNA in situ) PMID:21267068
- Drc3: (TS23, RNA in situ) PMID:21267068
- Ivns1abp: (TS23, RNA in situ) PMID:21267068
- Iqsec1: (TS23, RNA in situ) PMID:21267068
- Pde6c: (TS23, RNA in situ) PMID:21267068
- Slc26a7: (TS23, RNA in situ) PMID:21267068
- Rgs16: (TS23, RNA in situ) PMID:21267068
- Cetn3: (TS23, RNA in situ) PMID:21267068
- Slc39a1: (TS23, RNA in situ) PMID:21267068
- Bcar3: (TS23, RNA in situ) PMID:21267068
- Slc7a10: (TS23, RNA in situ) PMID:21267068
- Adcyap1: (TS19, RNA in situ) PMID:20436479
- Gm5648: (TS23, RNA in situ) PMID:21267068
- Msx2 (msh homeobox 2): (TS19, RNA in situ) PMID:20436479
- Bhlhb9: (TS19, RNA in situ) PMID:20436479
- Slc6a11 (solute carrier family 6 (neurotransmitter transporter, GABA), member 11): (TS23, RNA in situ) PMID:21267068
- Odad1: (TS23, RNA in situ) PMID:21267068
- Mfge8: (TS23, RNA in situ) PMID:21267068
- Crym: (TS19, RNA in situ) PMID:20436479; (TS23, RNA in situ) PMID:21267068
- Lama1 (laminin, alpha 1): (TS23, RNA in situ) PMID:21267068
- Gli1: (TS23, RNA in situ) PMID:21267068
- Ltbp3: (TS23, RNA in situ) PMID:21267068; (TS19, RNA in situ) PMID:20436479
- Ralgapa2: (TS23, RNA in situ) PMID:21267068
- Adamts2: (TS19, RNA in situ) PMID:20436479
- Bora: (TS23, RNA in situ) PMID:21267068
- Cdc20: (TS23, RNA in situ) PMID:21267068
- Zfp451: (TS23, RNA in situ) PMID:21267068
- Pdcd4: (TS23, RNA in situ) PMID:21267068
- Mir9-2hg: (TS19, RNA in situ) PMID:20436479; (TS23, RNA in situ) PMID:21267068
- Pcna: (TS23, RNA in situ) PMID:21267068
- Nhlh1: (TS23, RNA in situ) PMID:21267068
- Zfp637: (TS23, RNA in situ) PMID:21267068
- Hmgb2: (TS23, RNA in situ) PMID:21267068; (TS19, RNA in situ) PMID:20436479
- Neurod4: (TS23, RNA in situ) PMID:21267068
- Ppt1: (TS23, RNA in situ) PMID:21267068
- Gng12: (TS23, RNA in situ) PMID:21267068
- Psph (phosphoserine phosphatase): (TS23, RNA in situ) PMID:21267068
- A2m: (TS23, RNA in situ) PMID:21267068
- Nkx2-1: (TS19, RNA in situ) PMID:20436479
- Tsc22d1: (TS19, RNA in situ) PMID:20436479
- Otp: (TS19, RNA in situ) PMID:20436479
- Bcor: (TS19, RNA in situ) PMID:20436479; (TS23, RNA in situ) PMID:21267068
- Alx3: (TS23, RNA in situ) PMID:21267068
- Rorb: (TS19, RNA in situ) PMID:20436479
- Fbln1: (TS21, RNA in situ) PMID:8850569
- Grb10: (TS23, RNA in situ) PMID:21267068
- Tsr3: (TS19, RNA in situ) PMID:20436479
- Rnf13: (TS23, RNA in situ) PMID:21267068
- Fam110d: (TS23, RNA in situ) PMID:21267068
- Rassf4: (TS23, RNA in situ) PMID:21267068
- Shc3: (TS23, RNA in situ) PMID:21267068
- Spink4: (TS23, RNA in situ) PMID:21267068
- Parm1 (prostate androgen-regulated mucin-like protein 1): (TS19, RNA in situ) PMID:20436479
- Eif2s1: (TS23, RNA in situ) PMID:21267068

Structure: diencephalon lateral wall ventricular layer
Identifier: EMAPA:16908
Parent terms: is a diencephalon ventricular layer; is a future forebrain ventricular layer; part of diencephalon lateral wall
